Organism: Mus musculus
Source: miEAA, GO Annotations indirect mature

microRNAs (16):
mmu-miR-1187, mmu-miR-124-3p, mmu-miR-451a, mmu-miR-466a-5p, mmu-miR-466d-5p, mmu-miR-466e-5p, mmu-miR-466h-5p, mmu-miR-466i-5p, mmu-miR-466j, mmu-miR-466k, mmu-miR-466l-5p, mmu-miR-466m-5p, mmu-miR-466n-5p, mmu-miR-466p-5p, mmu-miR-669m-5p, mmu-miR-9-5p

microRNA set: AP-1 adaptor complex binding (GO:0035650)
